# GDP phosphatase activity

Organism: Aspergillus nidulans FGSC A4
Source: Gene Ontology annotations
Aspect: molecular function
Evidence codes: IBA biological aspect of ancestor; IEA electronic annotation

Catalysis of the reaction: GDP + H2O = GMP + phosphate.

Genes annotated directly (2):
- ANIA_00210 (apyrase): enables, IBA
- ANIA_01082 (guanosine diphosphatase): enables, IBA; IEA

Identifier: GO:0004382
Synonyms: guanosine diphosphatase activity; guanosine-diphosphatase activity
Parent terms: is a nucleoside diphosphate phosphatase activity
